Organism: Mus musculus
Source: Mouse Genome Informatics, Mammalian Phenotype annotations of single-gene genotypes

Genes whose perturbation gives this phenotype (1):
- Lama5 (laminin, alpha 5): Lama5<tm1Jhm>/Lama5<tm1Jhm> PMID:12051813

Phenotype: abnormal visceral pleura morphology
any structural anomaly of the pleura layer attached to and covering the lungs, and which intercalates into the fissures between the lobes
Identifier: MP:0010821
Synonyms: abnormal inner pleura morphology
Parent terms: is a abnormal pleura morphology
